Therapeutic Target Database, clinical trial target

Drugs by highest clinical status
Phase 3: LY404039 (agonist)
Phase 2: RO-4995819 (modulator); Oleoyl-estrone (agonist); MP-101
Phase 1: BCI-838 (modulator); Pomaglumetad (modulator); BCI-632 (modulator)
Patented: PMID25435285-Compound-16 (antagonist); PMID25435285-Compound-15 (antagonist); PMID25435285-Compound-20 (antagonist); PMID25435285-Compound-22 (antagonist)
Discontinued in Phase 3: LY-544344 (agonist)
Discontinued in Phase 2: LY354740 (agonist); R-1578 (antagonist)
Investigative: NAAG (agonist); VU0463597 (modulator (allosteric modulator)); eGlu (antagonist); LY-389795 (inhibitor); MNI-136 (modulator (allosteric modulator)); LY-379268 (inhibitor); Ro4491533 (modulator (allosteric modulator)); MNI-137 (modulator (allosteric modulator)); MNI-135 (modulator (allosteric modulator)); [3H]LY341495 (agonist); (+)-MCPG (antagonist); (1S,3R)-ACPD (agonist); [3H]quisqualate (inhibitor); L-CCG-I (agonist)

Function: Ligand binding causes a conformation change that triggers signaling via guanine nucleotide-binding proteins (G proteins) and modulates the activity of down-stream effectors. Signaling inhibits adenylate cyclase activity. G-protein coupled receptor for glutamate.
Class: GPCR glutamate
Synonyms: mGLUR3; Group III metabotropic glutamate receptor; GPRC1C
Gene: GRM3
Target: Metabotropic glutamate receptor 3 (mGluR3)
